Organism: Homo sapiens
Source: Enrichr library Jensen COMPARTMENTS
Set type: proteins located in a subcellular compartment
Resource: http://compartments.jensenlab.org/

Genes (69):
18S, ABR, ALPP, AMPH, ARHGAP1, ARHGDIA, ATP11A, ATP12A, ATP4A, ATP6V1B1, ATP6V1B2, AVP, BBS2, CALM1, CALM2, CALM3, CLN3, FDFT1, GDI1, GDI2, GFER, HIP1R, HLA-E, IL6R, IRF6,
ITPR1, ITPR3, LYST, MAN2B1, MAPKAP1, MRPL58, MYO1A, MYO1B, MYO1C, MYO1E, NCBP1, NEXN, NSF, OXA1L, OXT, PALLD, PFN1, PPA1, PYURF, RAB11A, RAB14, RAB1A, RAB2A, RAB32, RAB8A,
RHAG, SFI1, SLC11A1, SLC11A2, SLC34A1, SMOC1, SNAI2, SNAP91, SPX, SRGAP3, SYCP3, VAMP1, VAMP7, VMP1, VTI1B, WDFY2, XK, XPR1, YKT6

Gene list: Contractile vacuole
